Organism: Homo sapiens
Source: miEAA, GO Annotations indirect mature

microRNAs (32):
hsa-miR-1272 hsa-miR-1301-3p hsa-miR-136-3p hsa-miR-146a-5p hsa-miR-146b-5p hsa-miR-155-5p hsa-miR-181a-2-3p hsa-miR-18a-5p hsa-miR-193b-3p hsa-miR-200c-3p hsa-miR-3682-3p hsa-miR-4251 hsa-miR-4252 hsa-miR-4276 hsa-miR-4328 hsa-miR-4684-3p hsa-miR-4691-3p hsa-miR-4717-3p hsa-miR-490-5p hsa-miR-5047 hsa-miR-5094 hsa-miR-513b-3p hsa-miR-5190 hsa-miR-5581-3p hsa-miR-587
hsa-miR-589-5p hsa-miR-6077 hsa-miR-7-5p hsa-miR-7153-5p hsa-miR-7156-3p hsa-miR-8063 hsa-miR-9-5p

microRNA set: tonic smooth muscle contraction (GO:0014820)
